Organism: Homo sapiens
Source: Harmonizome dataset GeneRIF Biological Term Annotations
Set type: biological term
Association: gene-biological term associations from literature-supported statements describing functions of genes
Measurement: association by literature curation

Genes (750):
ABCA1 ABCA3 ABCA4 ABCB1 ABCB11 ABCB4 ABCB6 ABCC2 ABCC8 ACD ACE ACO1 ACVR2A ADAM22 ADAMTS13 ADAMTS5 ADARB1 ADCYAP1 ADGRL3 ADH1B ADH1C ADORA2A ADRA2B ADRB1 ADRB2
AGT AHSG AICDA AJAP1 AKT1 AKT2 ALOX15 ALPL AMELX AMFR ANG ANO5 ANO7 ANXA1 APC APH1A APOA1 APOE APOL1 APP AQP1 AQP2 AQP4 AR ARMC10
ARMS2 ARRDC4 ARX ASIP ATM ATP13A4 ATP1B4 ATP6V1B1 ATP7B ATP8B1 ATR ATXN2 AVPR2 AXL B3GLCT B4GALNT1 BAAT BCL2 BDNF BMP15 BMPR1A BMPR2 BOLL BPNT2 BRAF
BRCA1 BRCA2 BTC BTK BTNL2 C1GALT1C1 C3 C9orf72 CA14 CA2 CA4 CACNA1A CACNA1H CALR CARD9 CASP5 CASP8 CASR CBL CCL3L1 CCNA1 CCR5 CCSER1 CD1D CD36
CD44 CDH13 CDK5R1 CDK5RAP2 CDKL5 CDKN1B CDKN2A CDSN CEBPB CFH CFTR CHAT CHD7 CHRM1 CHRNA3 CHRNA5 CHRNB2 CHRNB4 CHST6 CIP2A CITED2 CLCN5 CLDN4 CLU CNP
CNR1 COL17A1 COL1A1 COL4A1 COL4A2 COL9A1 COMT CP CPB2 CPT1B CPT2 CR1 CRABP2 CRLF2 CSF2 CSK CSN3 CTAG2 CTLA4 CTNS CX3CL1 CXCR1 CXCR4 CYB5R4 CYBB
CYP11B1 CYP19A1 CYP1B1 CYP2A6 CYP2C9 CYP2D6 CYP2E1 CYP2F1 CYP4F2 CYP4V2 CYS1 CYSLTR2 DCK DCLRE1C DDC DDR1 DDR2 DDX19B DEFB103B DGCR2 DICER1 DIO2 DISC1 DKC1 DLG1
DMBT1 DMC1 DMD DNMT3A DNMT3B DPP4 DPYD DRD1 DRD4 DRD5 DSG3 DSPP DST DUSP23 DUX4L1 DYSF EBP ECHDC1 EDA EDN1 EFEMP2 EFHC1 EGFR EGR1 EIF2AK3
ELP1 ENPP1 EPAS1 ERAP1 ERBB2 ERCC4 ERCC6 ERGIC2 ESR1 ETFDH EXO1 F11 F3 F7 FAS FBN1 FBXO48 FCER1G FCER2 FCGR2B FCGR3B FCN2 FDFT1 FGB FGFR1
FGFR3 FGFR4 FKBP4 FKBP5 FKTN FLCN FLT3 FOLR1 FOSL1 FOXC2 FOXE1 FOXL2 FOXO3 FOXO4 FOXP2 FOXP3 FPGS FRA1H FSHR FST FTH1 FTL FTMT FUS FUT2
FZD4 G6PD GABPA GABRA1 GADD45A GAL GALNT3 GALR1 GATA6 GBA1 GC GCH1 GDF15 GDF9 GH1 GHR GHRHR GJA5 GJB2 GJB4 GJC1 GJD2 GLB1 GNAS GP1BA
GPR143 GRIN2B GRM1 GRM7 GRN GSTM1 GSTP1 GUCY1B1 H1-7 H6PD HAL HAMP HCN4 HDAC2 HEXIM1 HFE HHEX HIF1A HLA-A HLA-B HLA-DRB1 HLA-DRB3 HLA-DRB4 HLA-E HLA-F
HLA-G HLCS HNF1A HNF4A HNRNPC HOXA10 HOXA11 HOXA2 HOXB13 HOXD11 HOXD13 HPRT1 HR HSD11B1 HSD11B2 HSD17B4 HTR2A HTR3A HTR3B HTR3C HTR3D HTR3E HTT IAPP ICAM1
IFNA1 IFNA2 IFNG IFNL3 IGF1R IGFBP7 IL10 IL12B IL13 IL16 IL18 IL1B IL1R1 IL1RN IL23R IL3RA IL4 IL6 IL6R INHBA IREB2 IRF6 ISL1 ITGA2 ITGAM
ITGB3 ITK ITPA ITPR1 ITSN1 KBTBD13 KCNH2 KCNJ1 KCNJ8 KCNMB1 KCNN3 KCNQ1 KCNQ1OT1 KCNQ2 KDM6B KIR2DL1 KIR2DL4 KIR3DL1 KIR3DL2 KIR3DL3 KIR3DS1 KITLG KLB KLF1 KLF6
KMT2A KMT2C KRIT1 KRT19 KRT85 LAMC1 LCAT LCT LDLR LGALS1 LGI4 LGR5 LHB LHX1 LIN28B LINGO4 LIPG LMNA LOXL1 LPA LRP5 LRRK1 LRRK2 LRWD1 LTA
LY9 MACC1 MAT1A MBL2 MC1R MC3R MC4R MCOLN1 MDM4 MECP2 MEFV MEIS1 MEN1 MESTIT1 MGMT MICA MINK1 MIR17 MIR200C MIR31 MIR3134 MIR375 MIR492 MIRLET7B MLC1
MLH1 MMP3 MMP9 MMUT MOG MSH2 MSH3 MSH6 MSR1 MSX1 MT-TL1 MTHFR MTM1 MTR MTRR MUC16 MUC4 MVK MYBPC3 MYC MYCN MYH7 MYO15A MYO7A MYOC
NANOG NAT1 NAT2 NCF2 NEAT1 NEUROG2 NF1 NKX2-1 NKX2-5 NLGN3 NLGN4X NLGN4Y NLRP1 NOD2 NOG NOL7 NOS1 NOS2 NPHS1 NR0B1 NR0B2 NR1H3 NR1H4 NR1I2 NR2F2
NR3C1 NR3C2 NR5A1 NRG1 NRXN1 NUCLEOLIN NUMA1 OAS1 OLFML3 OLIG1 OMG OPRM1 OPTN ORC1 ORM1 OTX2 OVOL2 OXT PAK2 PANK2 PAX6 PBX1 PCARE PCBP1 PCM1
PDHA2 PDX1 PER3 PEX1 PEX10 PEX12 PEX26 PEX6 PGAM4 PHGDH PHOX2B PI4KA PIAS3 PICALM PIN1 PITX2 PITX3 PKLR PLA2R1 PLAG1 PLAU PLD3 PNPLA2 POLB POLH
PON1 POP1 POPDC1 POU3F3 POU5F1 PPARG PPARGC1B PRDM9 PRKAA2 PRKAB2 PRKAG2 PRKAR1A PRKCSH PRKN PRL PRNP PROC PRODH PRPH2 PRRT2 PRRX1 PSEN1 PSEN2 PSMB5 PSPC1
PTEN PTGDS PTGIR PTP4A3 PTPN11 PTPN13 PTPN22 PTPRC PXT1 PYGO2 RAB27B RAG1 RAG2 RAI1 RB1 RBAK RCC1 RDH10 RECK RET RETN RGS2 RGSL1 RHD RHOBTB2
RNASE8 RNF146 RNF186 RNF8 ROCK2 RPGR RPL10A RPP40 RPS2 RSAD2 RUNX1 RUNX2 RYR1 RYR2 S100A2 S100B SAA1 SALL4 SAT2 SATB2 SCGB1A1 SCN1A SCN3A SCN5A SCN9A
SCNN1B SEC14L4 SEPTIN12 SERPINA1 SERPINA12 SERPING1 SEZ6L2 SFRP4 SFTPB SFTPC SFTPD SGCE SGK1 SGMS1 SH2B1 SHBG SIGMAR1 SIN3A SIX2 SKP2 SLA2 SLC18A1 SLC18A3 SLC19A3 SLC1A2
SLC1A5 SLC22A2 SLC22A4 SLC22A5 SLC22A6 SLC26A1 SLC26A4 SLC26A5 SLC26A6 SLC28A3 SLC29A2 SLC2A10 SLC40A1 SLC41A1 SLC46A1 SLC4A4 SLC4A5 SLC5A5 SLC6A3 SLC6A4 SLC9A2 SLC9A3 SLC9A8 SLCO1A2 SLCO2B1
SLX4 SMIM1 SMN1 SMPD1 SNCA SNRPA SOD1 SORL1 SOX10 SOX2 SOX9 SPARC SPAST SPECC1L SPECC1L-ADORA2A SRA1 SRD5A2 SRPRB SRY STAU1 STK11 STOM STRA6 SULT4A1 TACC1
TACC3 TAP2 TAS2R38 TBC1D1 TCF12 TCF7L2 TECTA TFRC TGFB1 TGFBR1 TGFBR2 TGM1 THRB TIMP1 TIMP2 TIMP3 TK1 TLR4 TLR5 TM6SF2 TMC1 TMPRSS11A TMSB15A TMSB15B TNC
TNF TNFAIP3 TNFRSF10A TNFRSF13B TOMM70 TP53 TPCN2 TPH1 TPMT TREM2 TRPM6 TSC2 TSHB TSPAN7 TUBA1A TUBB2B TXNL4B TYMS UBE2N UBE2V2 UBE3A UGT1A1 UGT1A4 UGT1A9 UNC5C
UPF1 VDR VEGFA VKORC1 VPS35 VSX1 WASF3 WDR36 WFS1 WNT10A WNT4 WNT5A WNT7A WNT9B WWC1 XIAP XKR4 XPC XPO1 XRCC1 XRCC4 YES1 YTHDC1 ZBTB20 ZEB1

Set: coding
